Organism: Gallus gallus
Source: Gene Ontology annotations
Aspect: biological process
Evidence codes: IEA electronic annotation

Genes annotated directly (1):
- PNPT1 (polyribonucleotide nucleotidyltransferase 1): involved in, IEA

Further genes annotated to more specific terms (2):
- TOMM20 (translocase of outer mitochondrial membrane 20)
- TST (thiosulfate sulfurtransferase)

GO term: RNA import into mitochondrion
The process in which a rRNA, ribosomal ribonucleic acid, is transported from the cytosol into the mitochondrial matrix.
Identifier: GO:0035927
Parent terms: is a RNA transport; is a transmembrane transport
Child terms with annotated genes: tRNA import into mitochondrion (1); rRNA import into mitochondrion (2)
